# MP:0002024 increased T cell derived lymphoma incidence

Organism: Mus musculus
Source: Enrichr library MGI Mammalian Phenotype 2017
Set type: genes associated with a phenotype

Genes (46):
- Atad5 (ATPase family, AAA domain containing 5)
- Atm (ataxia telangiectasia mutated)
- Bmf (BCL2 modifying factor)
- Brca1 (breast cancer 1, early onset)
- Brca2 (breast cancer 2, early onset)
- Cdkn1a (cyclin dependent kinase inhibitor 1A)
- Cdkn2a (cyclin dependent kinase inhibitor 2A)
- Cdkn2c (cyclin dependent kinase inhibitor 2C)
- Chd2 (chromodomain helicase DNA binding protein 2)
- Cop1 (COP1, E3 ubiquitin ligase)
- E2f1 (E2F transcription factor 1)
- Egr1 (early growth response 1)
- Epm2a (epilepsy, progressive myoclonic epilepsy, type 2 gene alpha)
- H2ax (H2A.X variant histone)
- Hace1 (HECT domain and ankyrin repeat containing, E3 ubiquitin protein ligase 1)
- Ifng (interferon gamma)
- Ikzf1 (IKAROS family zinc finger 1)
- Kras (Kras proto-oncogene, GTPase)
- Lig4 (ligase IV, DNA, ATP-dependent)
- Mcm4 (minichromosome maintenance complex component 4)
- Mdm2 (MDM2 proto-oncogene)
- Mgmt (O-6-methylguanine-DNA methyltransferase)
- Mir146 (microRNA 146)
- Mlh1 (mutL homolog 1)
- Msh2 (mutS homolog 2)
- Mtf1 (metal response element binding transcription factor 1)
- Nbn (nibrin)
- Ndrg1 (N-myc downstream regulated gene 1)
- Ndrg2 (N-myc downstream regulated gene 2)
- Pms2 (PMS1 homolog2, mismatch repair system component)
- Pold1 (polymerase (DNA directed), delta 1, catalytic subunit)
- Prdx1 (peroxiredoxin 1)
- Prkdc (protein kinase, DNA activated, catalytic polypeptide)
- Pten (phosphatase and tensin homolog)
- Rad50 (RAD50 double strand break repair protein)
- Rnf8 (ring finger protein 8)
- Runx1 (runt related transcription factor 1)
- Skil (SKI-like proto-oncogene)
- Spi1 (Spi-1 proto-oncogene)
- Srpx (sushi-repeat-containing protein)
- Tcf3 (transcription factor 3)
- TP53BP2
- Trp53bp1 (transformation related protein 53 binding protein 1)
- Trp73 (transformation related protein 73)
- Xrcc6 (X-ray repair cross complementing 6)
- Zeb1 (zinc finger E-box binding homeobox 1)
